Organism: Homo sapiens
Source: Harmonizome dataset TargetScan Predicted Nonconserved microRNA Targets
Set type: microRNA
Association: target gene-microRNA associations predicted using nonconserved miRNA seed sequences
Measurement: association by computational motif search

Genes (327):
ITGA4, CA13, C5orf63, SEPHS1, RARRES1, ZFP30, TTC13, NAA25, ZNF624, CDCA4, THAP2, LRRC19, PDHX, TNFAIP6, LIG4, INTU, MMGT1, ACKR4, VWA8, TANK, PELO, PML, LHFPL5, EIF3J, CHD7,
ZFY, HKDC1, CCSER1, CCDC91, CCDC68, LINC02872, ZDHHC2, NUS1, LIN28B, VBP1, IARS2, CHL1, GALNT15, CATSPERT, ODAD4, RPL22L1, WIPI1, NTS, NAPG, GPRIN3, MEIS2, ALCAM, CHST9, SASS6, LIN54,
ALG13, PPIP5K2, ADK, ZNF37A, GAB1, PLXDC1, MTPAP, ZNF781, E2F5, ELF1, SPIRE1, QNG1, MARK1, C9orf152, COMMD10, TDRD9, CYP39A1, CSTF1, ZNF615, LRRC2, ARL6IP5, BCLAF1, NBN, PHF3, ZNF181,
UBASH3B, ZNF695, ENAH, BTN3A3, LHFPL6, PLAG1, TET2, ABHD5, ADRA1A, PRKAB2, LINC02915, KBTBD8, CRLF3, TAF9B, SYCP2, CYP51A1, MCCD1, LRRC10, C5orf22, AFAP1L2, COL4A4, RBM41, RPS6KC1, SRP72, IQUB,
GSTCD, POU4F2, CNOT1, ALKBH8, SAR1A, CNIH1, IVL, OPN4, CEP41, SYNPR, SLC35F5, CXCL1, PILRB, DDAH2, EI24, EXD1, KMT5B, SLC4A7, ING3, RIDA, ACBD5, NKX2-8, C5orf24, STK38L, PTCH1,
NETO2, ERICH3, GJB2, FRMD6, PAX3, ADGRL4, IER3IP1, ABCD3, API5, TIMM22, SMAD5, TUFT1, RSAD1, CDC14A, CENPU, SLITRK1, SCP2, ARHGEF6, SORL1, IL40, VPS13D, FRAS1, PDK1, ZC3H12C, ATP12A,
DEDD, CNIH3, OCSTAMP, RPUSD2, ABCC6, ZBTB2, RLIG1, KLRC1, PCDHA9, ZNF250, NFATC3, ZNF233, STPG2, TRAT1, SFPQ, HCFC2, ZNF440, KLRC2, GOPC, VCF1, CTSV, TENM1, THBD, SURF4, ZNF831,
DUS4L, AP3M2, TGS1, DPY19L1, MKX, CSF2RB, ZNF200, TYW3, PARPBP, KLHL27, NR2C1, SUV39H2, MET, ZNF33B, VXN, FGFR1OP2, RBM25, DBT, RBBP9, COMMD2, NAALADL2, EFR3B, CASP12, ZNF302, KIFBP,
CNOT4, MAP1LC3B, DYDC2, TPR, PRR23B, WNT10A, AP1AR, HMGXB4, CHM, ARIH2, OCIAD1, PCDH18, BTN1A1, CFHR5, TFEC, RIMBP2, FGB, HSPA2, HMGA2, NTNG1, MYO1E, KLHL9, COMMD9, HDDC2, UBE2J1,
ABI3BP, FKBP7, SLITRK4, COL8A2, GTF2H3, SLC41A2, PRKAA2, PRPS2, ZWILCH, ABI1, OXCT1, CA2, ELMOD3, TEAD1, TEX15, SRP14, NUP58, PRPF38A, PDGFD, SEMA3D, CA5B, PLCB4, CRPPA, MEST, ASAP1,
PPBP, CDC7, SNX29, ZNF445, CDK1, AGO3, ALDH7A1, TMEM35A, GK, MSANTD4, ARL4A, DSCC1, VEPH1, HIPK1, PLXNA4, SCOC, SNRPD1, MECOM, RMDN3, TGDS, RBMX, GABRP, PALD1, EIF4ENIF1, ZSCAN23,
RBAK, RAB33B, BTN3A1, MAP3K20, SEL1L, FAM8A1, LEPROT, AGL, POLR1B, SORCS1, DOCK8, WWC1, YME1L1, GABRA1, FBXO8, FSD1L, PFKFB2, PSIP1, ZNF33A, C18orf63, MATCAP2, ADNP, SERPINE1, PCMT1, SERTAD2,
NRN1, APP, SWT1, CTAGE6, ZNF142, DENND1B, ETFBKMT, NUDCD1, DAPP1, SCML2, FAM149B1, PIM1, TENT2, RDH10, KIF5B, THSD7A, TRPM8, CYYR1, SULT1C2, CTSS, TBC1D1, DTWD1, FBXO32, C4orf46, DNAH5,
FAM76B, UBE2W

Gene list: hsa-miR-337-3p
Link: http://www.targetscan.org/cgi-bin/targetscan/vert_70/targetscan.cgi?mirg=hsa-miR-337-3p
